Organism: Homo sapiens
Source: miEAA, GO Annotations indirect mature

microRNAs (13):
hsa-miR-15b-5p, hsa-miR-25-3p, hsa-miR-26b-5p, hsa-miR-3153, hsa-miR-378a-3p, hsa-miR-4524b-3p, hsa-miR-544a, hsa-miR-6077, hsa-miR-6733-5p, hsa-miR-6739-5p, hsa-miR-6783-5p, hsa-miR-7-5p, hsa-miR-9500

microRNA set: regulation of synaptic vesicle fusion to presynaptic active zone membrane (GO:0031630)
